Disease: pseudoachondroplasia
Species: Rattus norvegicus
Database: Alliance of Genome Resources disease annotations
Description: An osteochondrodysplasia that has material basis in mutations in the COMP gene which results in short limb dwarfism.
Identifier: DOID:0080047
Synonyms: PSACH; pseudoachondroplastic dysplasia; pseudoachondroplastic spondyloepiphyseal dysplasia; pseudoachondroplastic spondyloepiphyseal dysplasia syndrome
Parent terms: is a autosomal dominant disease; is a osteochondrodysplasia; is a achondroplasia
Evidence codes: IEA electronic annotation

Associated genes (1):
- Comp (cartilage oligomeric matrix protein): implicated via orthology, IEA based on COMP (Hsa), Comp (Mmu)
